Organism: Drosophila melanogaster
Source: Alliance of Genome Resources curated wild-type expression

Genes expressed here (1):
- Desi (Desiccate): (adult stage, in situ reporter) PMID:26610608

Structure: assembly zone
Inner layer of the procuticle, that directly overlies the epidermis.
Identifier: FBbt:00004976
Parent terms: is a cuticle layer; part of procuticle
